Organism: Xenopus laevis
Source: Alliance of Genome Resources disease annotations
Evidence codes: IEA electronic annotation

Associated genes (1):
- tgds.S (TDP-glucose 4,6-dehydratase S homeolog): implicated via orthology, IEA based on TGDS (Hsa)

Disease: Catel Manzke syndrome
A bone disease that is characterized by the Pierre Robin anomaly, which comprises cleft palate, glossoptosis, and micrognathia, and a unique form of bilateral hyperphalangy in which there is an accessory bone inserted between the second metacarpal and its corresponding proximal phalanx, resulting in radial deviation of the index finger and that has material basis in homozygous or compound heterozygous mutation in the TGDS gene on chromosome 13q32.
Identifier: DOID:0081122
Synonyms: CATMANS; hyperphalangy-clinodactyly of index finger with Pierre Robin syndrome; Index Finger Anomaly With Pierre Robin Syndrome; MICROGNATHIA DIGITAL SYNDROME; Palatodigital syndrome, Catel-Manzke type; Pierre Robin syndrome with hyperphalangy and clinodactyly
Parent terms: is a bone disease; is a Weissenbacher-Zweymuller syndrome; is a Congenital Hand Deformities
